# Pancreatic beta cell agenesis with neonatal diabetes mellitus

Organism: Homo sapiens
Source: Enrichr library Rare Diseases GeneRIF ARCHS4 Predictions
Set type: genes associated with a disease
Resource: https://www.ncbi.nlm.nih.gov/gene/about-generif

Genes (200):
ABCA5, ABCC8, ACVR1C, ADCYAP1, AKAIN1, AMER3, ANKRD40, ANO5, ANXA7, ARFGEF3, ATP6V1G1, BEX1, BMP5, BROX, CABP7, CACNB2, CADM1, CADPS, CARMIL1, CASR, CBX6, CDC42BPA, CEP126, CFC1, CFC1B,
CHGB, CIROZ, CNTN4, CPE, CPEB4, CRYBA2, CSNK1A1, CYP4V2, CYSTM1, DEPP1, DNAJC12, DNAJC3, DPP6, DYNLT3, EDN3, ELAPOR1, ELL2, ENPP2, ENPP5, ENTPD3, ERLN, ERO1B, EXPH5, FAM174B, FAM76A,
FNIP1, FXYD2, FXYD6-FXYD2, G6PC2, GAD2, GCG, GCH1, GCK, GCNT4, GIPR, GLP1R, GLRA1, GNAS, GPX3, GSTO2, HADH, HEPACAM2, HMGCLL1, HSD17B14, IAPP, ICA1, INS, INS-IGF2, ISL1, KCNJ11,
KCNJ6, KCNK16, KCNK3, KCNMB2, LCLAT1, LIMCH1, LIN7C, LMBRD1, MAFA, MARVELD2, MIA2, MIER1, MNX1, MOB1B, MRAP2, MRLN, MTMR7, MYO3A, NAA20, NEURL1, NEUROD1, NKX2-2, NPTX2, NR0B1, OPRD1,
PALS2, PAM, PAPSS2, PARM1, PARVB, PATJ, PCSK1, PCSK2, PDX1, PEMT, PFKFB2, PHKG1, PIGP, PLCXD3, PPP1CB, PRELID3B, PRXL2C, PTEN, PTPN3, PTPRN, PTPRN2, QPCT, RAB21, RAB33B, RAB3B,
RCAN3, REEP3, RFX6, RGPD5, RGPD6, RGS9, RIMBP2, RIN2, RNASEK-C17orf49, RP11-385J1.3, RP11-460G11.2, RP11-49K24.6, RP11-5A11.1, RPH3AL, RRAGD, SAMD12, SAR1B, SCG2, SCG3, SCG5, SCGB2A1, SCGN, SCIN, SEC11C, SEC22B,
SHISAL2B, SLC16A12, SLC25A34, SLC29A4, SLC2A13, SLC30A8, SLC38A4, SLC7A2, SLC7A8, SMIM22, SPCS1, SRPRB, SSR1, SSR4, SSTR3, ST8SIA3, STRN3, SVIP, SYNGR4, SYT13, SYT14, SYT7, TBC1D24, THAP5, TM4SF4,
TMED4, TMED6, TMEM176B, TMEM236, TMEM33, TMEM59, TMOD1, TOM1L1, TOR1AIP2, TPD52, TSPYL1, TTC22, TTC39A, TTC8, TTR, TVP23B, UCN3, UNC80, USP2, VLDLR, VWA5B2, WNT4, WSCD2, ZDHHC2, ZNF483
